NR1H2 (nuclear receptor subfamily 1 group H member 2) (part 2 of 2)
Homo sapiens, GTRD 20.06

Method: at least one ChIP-seq meta-cluster of the factor in the promoter, -1000 to +100 bp from the transcription start site

Bound genes, continued:
HSPH1 HTR5A HUS1 HYAL2 HYCC2 ICE2 ID1 ID2 ID2-AS1 IDH1 IDH1-AS1 IDH3B IER5 IFIH1 IFRD1 IFRD2 IFT172 IFT46 IFT52 IFT56 IFTAP IGF2BP3 IGFBP6 IGFL4 IGHMBP2
IGSF23 IGSF9 IKBKG IKZF3 IL11RA IL1RAP IL1RN IL32 IL6ST IL9RP5 IMPACT IMPDH2 INAVA ING1 ING5 INKA2 INO80B INO80B-WBP1 INO80C INPP4B INTS12 INTS14 INTS4 INTS5 INTS6
INTS6-AS1 IPO4 IPO8 IQANK1 IQCH IQCH-AS1 IQCK IRF2BP1 IRF3 IRF7 ISG20 ISY1 ISY1-RAB43 ITGA3 ITGB3BP ITPRIPL2 IVNS1ABP JADE1 JARID2 JMJD1C JMJD4 JMY JPX JRK JUNB
JUP KANSL3 KAT6A KATNBL1 KAZALD1 KBTBD2 KBTBD4 KBTBD6 KBTBD6-DT KCNAB2 KCNG3 KCNIP2 KCNIP2-AS1 KCNK1 KCNQ1OT1 KCTD15 KCTD2 KDM1A KDM2A KDM3A KDM4A KDM4C KDSR KIAA0232 KIAA0586
KIAA1217 KIFC1 KITLG KLC1 KLF6 KLHDC10 KLHDC7A KLHL20 KLHL25 KLHL28 KLK10 KLK6 KLRC2 KLRC3 KMT2C KMT5C KNL1 KPNA7 KRABD2 KRAS KRT15 KRT16 KRT17 KRT18 KRT19
KRT7 KRT7-AS KRT8 KTN1 KTN1-AS1 LACTB2-AS1 LAD1 LAMA3 LAMB3 LAMC2 LAMP1 LAMTOR2 LAMTOR5 LAMTOR5-AS1 LANCL2 LARP1 LARP4 LARS1 LARS2 LAS1L LASP1 LBHD1 LBX2-AS1 LCMT2 LCN2
LDAH LDHA LEKR1 LEMD3 LENG1 LFNG LGALS3BP LGALS4 LHFPL5 LIG4 LIMA1 LIN37 LIN54 LINC00052 LINC00184 LINC00240 LINC00365 LINC00578 LINC00632 LINC00857 LINC00870 LINC00881 LINC00910 LINC01011 LINC01013
LINC01126 LINC01132 LINC01144 LINC01169 LINC01270 LINC01342 LINC01392 LINC01559 LINC01589 LINC01623 LINC01637 LINC01775 LINC01778 LINC01823 LINC01843 LINC01852 LINC01910 LINC01978 LINC02015 LINC02029 LINC02098 LINC02166 LINC02343 LINC02432 LINC02453
LINC02454 LINC02458 LINC02518 LINC02569 LINC02579 LINC02614 LINC02709 LINC02739 LINC02742 LINC02747 LINC02756 LINC02831 LINC02846 LINC02889 LINC02901 LINC03009 LINC03064 LINC03143 LINC03146 LINS1 LIPE LIPG LMAN2 LMNA LMO7
LMTK1 LOC100128362 LOC100129589 LOC100129607 LOC100131496 LOC100506405 LOC100996437 LOC101927588 LOC101928053 LOC102723834 LOC105369167 LOC105369885 LOC105369908 LOC105370047 LOC105370532 LOC105370764 LOC105370777 LOC105371129 LOC105372165 LOC105372424 LOC105372430 LOC105372710 LOC105372988 LOC105374768 LOC105378933
LOC107985535 LOC107986277 LOC124900268 LOC124900275 LOC124900322 LOC124900329 LOC124900414 LOC124901990 LOC124902280 LOC124902629 LOC124903629 LOC124903956 LOC124904154 LOC124904546 LOC124904631 LOC124904795 LOC124904890 LOC127814295 LOC284788 LOC388282 LOC389602 LOC646012 LOC730668 LONRF3 LPCAT3
LPIN3 LPXN LRBA LRCH4 LRIG3 LRP3 LRP6 LRPPRC LRRC23 LRRC41 LRRC47 LRRC49 LRRC52-AS1 LRRC57 LRRC61 LRSAM1 LSG1 LSM11 LSR LTBP1 LTBP4 LTBR LTN1 LUC7L2 LUCAT1
LURAP1L-AS1 LYRM1 LYSMD1 LYZ LZIC MAB21L4 MACC1 MACROD1 MAD1L1 MADCAM1 MADD MAFK MAGIX MAGOHB MAIP1 MALAT1 MAML3 MAN2A2 MANBAL MANCR MANEAL MAOA MAP2K1 MAP2K3 MAP2K6
MAP3K11 MAP3K13 MAP3K20 MAP3K9 MAP3K9-DT MAP7D1 MAPDA MAPK13 MAPK6 MAPK6-DT MAPK8IP3 MARCHF8 MARF1 MARK4 MAST4 MAT1A MAT2A MATCAP2 MAZ MBD6 MBLAC1 MBNL1 MBNL3 MBP MBTD1
MC1R MCEE MCF2L MCF2L2 MCL1 MCM4 MCRIP2 MCTP1 MCTP2 MDH1 MDH2 ME1 MECOM MED11 MED17 MED23 MED24 MED30 MED7 MED8 MEIS1 MEIS2 MEMO1 MEMO1P4 MEPCE
MEST MET METRNL METTL15 METTL26 METTL2A METTL4 METTL9 MFF MFF-DT MGAT5 MGRN1 MGST1 MGST2 MIA2 MIA2-AS1 MIA3 MIB1 MICAL3 MICALL1 MICOS10 MIEF1 MIGA1 MIGA2 MILR1
MINCR MIPEP MIPEPP3 MIR1284 MIR1289-1 MIR153-1 MIR1538 MIR193BHG MIR194-1 MIR194-2HG MIR200B MIR203A MIR210 MIR210HG MIR211 MIR3143 MIR3189 MIR3190 MIR325HG MIR34AHG MIR3649 MIR375 MIR378D2HG MIR4259 MIR4453HG
MIR4482 MIR4512 MIR4519 MIR4674 MIR4727 MIR4733 MIR4754 MIR4757 MIR5087 MIR5091 MIR549A MIR567 MIR5684 MIR5695 MIR584 MIR587 MIR6124 MIR615 MIR638 MIR6853 MIR7-3 MIR7-3HG MIR762HG MIX23 MKLN1
MKNK1 MKNK2 MLEC MLLT6 MLST8 MLX MMP1 MMRN2 MMUT MNT MOB4 MOCS3 MOGAT3 MORN2 MOSPD3 MOV10 MOV10L1 MPG MPIG6B MPLKIP MPPE1 MPST MRM1 MROCKI MROH8
MRPL1 MRPL13 MRPL16 MRPL20 MRPL21 MRPL24 MRPL28 MRPL3 MRPL38 MRPL39 MRPL40 MRPL44 MRPL46 MRPL53 MRPL57 MRPL58 MRPS10 MRPS11 MRPS14 MRPS18C MRPS23 MRPS24 MRPS27 MRPS28 MRPS31
MRPS33 MSANTD3 MSANTD4 MSL2 MT1E MT1X MT2A MTAP MTBP MTCH1 MTCYBP23 MTERF3 MTERF4 MTF2 MTFP1 MTG1 MTHFD1L MTHFR MTHFS MTIF2 MTIF3 MTLN MTMR14 MTMR3 MTNAP1
MTO1 MTRF1 MUC12-AS1 MUS81 MVP MYADM MYCBP2 MYCL MYEOV MYG1 MYL12-AS1 MYL12A MYL12B MYL6 MYL6B-AS1 MYLIP MYO15B MYO18A MYO1B MYO1D MYO9B MYRF MYT1 MZT2A NAALADL2
NAB1 NABP1 NABP2 NACA NACA4P NADK NALT1 NANOS3 NAPA NAT10 NBAS NBDY NBPF11 NBR2 NCAPD3 NCAPG2 NCEH1 NCOA3 NCOA7 NCOR2 NCR3LG1 NDC80 NDE1 NDST2 NDUFA12
NDUFA9 NDUFAF1 NDUFAF5 NDUFB1 NDUFB2 NDUFB2-AS1 NDUFB3 NDUFB7 NDUFS3 NDUFS4 NDUFS7 NDUFV2 NDUFV2-AS1 NEAT1 NECAP2 NECTIN2 NECTIN3 NEK6 NEK9 NELFB NELFE NET1 NEU1 NEURL2 NF1
NFAT5 NFE2L1 NFE2L2 NFE2L3 NFKB1 NFKBIA NFKBIZ NFXL1 NFYB NFYC NGEF NHERF2 NIBAN2 NIF3L1 NKAP NKAPP1 NLN NLRX1 NME1 NME1-NME2 NMNAT1 NMRAL1 NNMT NOCT NOL4L
NOL7 NOL8 NOLC1 NOP10 NOP16 NOP2 NOP56 NOP58 NOS3 NOSIP NOTCH1 NOXA1 NPAS1 NPEPPSP1 NPLOC4 NQO1 NQO1-DT NQO2 NQO2-AS1 NR0B2 NR1D1 NR1H2 NR1H3 NR2C2 NR2F1
NR2F2 NR4A1 NR6A1 NRAD1 NRAS NRG4 NRP1 NRP2 NSA2 NSFL1C NSL1 NSMCE2 NSMCE3 NSUN4 NSUN7 NT5C2 NT5C3A NT5DC3 NUB1 NUCB2 NUDT9 NUF2 NUFIP1 NUP133 NUP153
NUP54 NUTM1 ODAD1 OFD1 OGA OGFOD2 OLMALINC OPA1 ORC5 OSBP OTUB1 OTUD7B OVGP1 OVOL2 OXNAD1 OXR1 P4HA2 PA2G4 PACSIN2 PAFAH1B3 PAFAH2 PAICS PAIP2 PAK1 PAK1IP1
PALD1 PAPOLA PAQR5 PARK7 PARL PARP2 PARP9 PATZ1 PAXIP1 PAXIP1-DT PBX1 PCAT7 PCBD2 PCBP1-AS1 PCBP2 PCCB PCDH1 PCID2 PCIF1 PCK1 PCLAF PCNA PCNX3 PCNX4 PCNX4-DT
PCSK4 PCSK5 PCSK7 PCYOX1L PCYT2 PDAP1 PDCD11 PDCD6 PDE4D PDE6D PDE8A PDE9A PDIA4 PDIK1L PDK2 PDP1 PDPR2P PDS5B PDXDC1 PDXDC2P PDXDC2P-NPIPB14P PDXK PECR PER2 PEX13
PEX3 PEX39 PFDN4 PFDN5 PFKFB2 PGAM5 PGK1 PHACTR4 PHB2 PHF1 PHF12 PHF19 PHKA2 PHLDB1 PHRF1 PI3 PI4KA PIAS3 PICALM PIF1 PIGB PIGBOS1 PIGG PIGM PIGT
PIK3C2A PIK3C2B PIK3R3 PIM1 PINLYP PIP4K2B PIP5K1B PIP5KL1 PIPOX PITPNM1 PITX1-AS1 PKIB PKNOX1 PKP2 PKP4 PLA2G4B PLA2G4D PLA2G4E-AS1 PLAG1 PLAUR PLD1 PLEC PLEKHA8P1 PLEKHB2 PLEKHG2
PLEKHG5 PLEKHH1 PLEKHM1 PLEKHM3 PLGRKT PLIN1 PLK2 PLK3 PLOD2 PLPP3 PLPP5 PLPP6 PLS1 PLSCR4 PLXNA3 PLXNB2 PMF1 PMF1-BGLAP PMPCB PMS2P3 PMVK PNMA1 PNN PNPLA1 PNPLA2
PNPLA4 PNPLA6 PNPLA8 POC1A POC1B-GALNT4 POC5 POFUT4 POGZ POLA2 POLD4 POLDIP3 POLE POLG POLG-DT POLG2 POLN POLR1A POLR1B POLR1G POLR1H POLR1HASP POLR2E POLR2H POLR2K POLR2L
POLR2M POLR3B POLR3E POM121L2 POMP PON2 POR POT1 POU2AF1 POU2F3 PPAT PPCDC PPEF1 PPFIA3 PPFIBP2 PPIB PPIL3 PPIP5K2 PPM1L PPP1R12B PPP1R13B PPP1R13B-DT PPP1R13L PPP1R15A PPP1R15B
PPP1R18 PPP1R37 PPP1R3F PPP3CB PPP3CB-AS1 PPP5D1P PPP6R1 PPP6R3 PPT1 PPT2 PPT2-EGFL8 PQBP1 PRAF2 PRCP PRDM1 PRDM10 PRDM10-DT PRDX1 PRDX2 PRECSIT PRELID3A PRKAB2 PRKAG1 PRKAG2 PRKCD
PRKCE PRKCH PRKCI PRKDC PRKG2-AS1 PRKRIP1 PRLR PRMT1 PRMT2 PRMT5 PRMT5-DT PROM2 PRPF39 PRPF40A PRR14L PRR3 PRRG2 PRRT1 PRSS1 PRSS2 PRSS22 PRSS3 PRSS3P1 PSCA PSIP1
PSMA1 PSMA7 PSMB1 PSMB3 PSMB7 PSMC2 PSMD11 PSMD3 PSMD9 PSME2P3 PSORS1C1 PSRC1 PSTK PTCD1 PTCD2 PTCD3 PTDSS1 PTEN PTK6 PTMA PTOV1 PTOV1-AS1 PTP4A1 PTP4A2 PTPA
PTPRF PTPRH PTRH2 PUM3 PUS10 PUSL1 PXMP2 PXN-AS1 PYGO2 QTGAL RAB11A RAB11FIP3 RAB11FIP5 RAB14 RAB1B RAB26 RAB27A RAB28 RAB30 RAB30-DT RAB31 RAB37 RAB3A RAB3D RAB5IF
RABAC1 RABGEF1 RABGGTB RACK1 RAD17 RAD23A RAD52 RAD9B RAET1L RALY RANBP1 RANBP2 RAP2A RAPGEF5 RASA3 RASAL2 RASEF RASIP1 RASSF6 RBAK RBAK-RBAKDN RBBP5 RBBP6 RBBP8 RBBP8NL
RBCK1 RBIS RBL1 RBM12 RBM27 RBM27-POU4F3 RBM39 RBM47 RBMX RBP4 RBPJ RC3H2 RCAN1 RDH10-AS1 RDH13 RDH5 RECQL5 REEP6 RELA REPIN1 RERE RETSAT REV3L REXO4 RFC3
RFFL RFX2 RFX5 RFXANK RGL2 RGS20 RGS5 RHBDD3 RHBDF1 RHBDL2 RHOB RHOBTB3 RHOC RHOF RHOT2 RIBC1 RIC8A RIMOC1 RINL RINT1 RIOK1 RIPK3 RITA1 RMDN3 RMND5A
RMND5B RMP24 RN7SK RN7SL299P RN7SL444P RN7SL521P RN7SL635P RN7SL684P RN7SL688P RNA5SP21 RNA5SP492 RNA5SP60 RNASEH1 RNASEH1-DT RNASEH2B RNASEK RNASEK-C17orf49 RND1 RND3 RNF103 RNF103-CHMP3 RNF121 RNF128 RNF135 RNF145
RNF166 RNF2 RNF212 RNF214 RNF224 RNF225 RNF43 RNFT1 RNFT1-DT RNGTT RNH1 RNPEPL1 RNU1-108P RNU2-17P RNU4-2 RNU5A-1 RNU5D-1 RNU6-107P RNU6-316P RNU6-784P RNU6-821P RNU6-951P RNU6ATAC11P RNU7-1 RNU7-195P
RNVU1-19 RNVU1-2 RNVU1-21 RNVU1-22 RNVU1-3 RNVU1-31 RNVU1-34 RNVU1-4 ROBO1 ROCK2 ROGDI RORA-AS1 RPF1 RPF2 RPGRIP1L RPIA RPL10 RPL10A RPL11 RPL12 RPL13A RPL13P5 RPL17 RPL17-C18orf32 RPL18
RPL19 RPL22 RPL23 RPL23A RPL26 RPL27 RPL27A RPL31 RPL31P43 RPL35 RPL35AP17 RPL36 RPL36A RPL36A-HNRNPH2 RPL37 RPL37A RPL37A-DT RPL38 RPL41 RPL5 RPL5P7 RPL7L1 RPL7P30 RPL8 RPLP0
RPLP1 RPN2 RPPH1 RPRD1B RPS15 RPS16 RPS17 RPS18 RPS2 RPS20 RPS23 RPS2P34 RPS3 RPS4X RPS5 RPS6KA1 RPS6KB2 RPS6KC1 RPSAP31 RRAS2 RRM1 RRM2B RRN3P1 RRP15 RRP36
RSL24D1 RSPH3 RTKN2 RTN3 RTN4 RTN4RL2 RUBCN RUFY3 RUSC2 RUVBL1 S100A10 S100A14 S100A16 S100A2 S100A4 S100P S100PBP SAAL1 SACK1A SAMD11 SASH1 SASS6 SBDSP1 SCAF11 SCAMP3
SCAMP5 SCAND1 SCAP SCARNA16 SCARNA2 SCAT8 SCEL SCNN1A SCOC SCRIB SCUBE1-AS1 SCUBE2 SCYL2 SDCBP2 SDHA SDHD SDSL SEC14L1 SEC22B SECISBP2 SECISBP2L SELENOH SELENOP SELENOT SELENOW
SEMA3B SEMA3C SEMA4B SEPTIN11 SEPTIN6 SEPTIN7P13 SEPTIN9 SERINC3 SERP1 SERPINA1 SERPINB1 SERPINB6 SERPINB8 SESN1 SETD5 SETDB1 SF3A3 SF3B3 SF3B6 SFR1 SFT2D3 SFTA2 SGK1 SGK2 SGMS2
SGPP1 SH2B1 SH2D6 SH3BGRL2 SH3BP4 SH3D19 SH3GL1 SH3RF2 SH3TC2-DT SHARPIN SHF SHH SHISA4 SHROOM1 SIAE SIAH1 SIDT2 SIGIRR SIGMAR1 SIKE1 SINHCAF SIPA1L3 SIRT1 SIRT4 SKA3
SKIC2 SKIL SLBP SLC11A2 SLC12A2 SLC12A2-DT SLC19A2 SLC1A5 SLC20A1 SLC22A11 SLC22A4 SLC22A5 SLC24A1 SLC25A10 SLC25A45 SLC26A4 SLC27A4 SLC2A1 SLC2A1-DT SLC2A4RG SLC30A1 SLC30A6 SLC30A6-DT SLC33A1 SLC35A3
SLC35B1 SLC35E2B SLC35F2 SLC38A1 SLC39A10 SLC39A13 SLC39A4 SLC3A2 SLC41A2 SLC41A3 SLC44A1 SLC44A2 SLC45A4 SLC49A3 SLC4A1AP SLC51B SLC60A2 SLC60A2-DT SLC67A1 SLC6A6 SLC7A11 SLC9A1 SLC9A8 SLC9B1 SLCO2B1
SLFN5 SLITRK6 SLPI SMAD1 SMAD3 SMAD6 SMAD7 SMAGP SMARCAL1 SMARCD2 SMARCD3 SMC1A SMC3 SMDT1 SMG1P3 SMG5 SMG6 SMG8 SMIM2-AS1 SMIM30 SMIM31 SNAP23 SNAP29 SNAP47 SNAPC5
SNCAIP-AS3 SNHG1 SNHG12 SNHG16 SNHG17 SNHG20 SNHG25 SNHG29 SNHG4 SNHG7 SNIP1 SNORA13 SNORA16A SNORA21 SNORA48 SNORA50C SNORA78 SNORC SNORD104 SNORD118 SNORD12C SNORD13 SNORD15A SNORD1C SNORD25
SNORD26 SNORD27 SNORD42B SNORD45C SNORD54 SNORD58B SNORD95 SNRNP27 SNRPB SNRPE SNTB1 SNUPN SNX15 SNX17 SNX18 SNX8 SOCS2 SOCS5 SOD2 SORBS3 SORL1 SOX13 SP1 SP100 SP4
SP6 SPA17 SPAG4 SPAST SPATA12 SPATA17 SPATA24 SPATS2L SPEF2 SPG11 SPHK2 SPNS3 SPOCD1 SPRED1 SPRED2 SPRTN SPRY1 SPRY2 SPRY4 SPTBN1 SPTBN4 SPTSSB SQSTM1 SRC SRCAP
SREBF1 SREK1IP1 SRI SRP72P2 SRPK1 SRPK2 SRRT SRSF3 SRSF7 SRXN1 SS18 SS18L1 SSBP1 SSBP2 SSNA1 SSR4P1 SSRP1 SSTR5 SSTR5-AS1 ST13 ST3GAL1 ST3GAL4 STAG2 STAG3L5P STARD10
STAT1 STAT2 STAT3 STAT5A STAT6 STAU2-AS1 STEAP4 STEEP1 STIM1 STK10 STK17B STK35 STK40 STMP1 STN1 STPG2 STRA6 STRIP2 STX12 STX16 STX16-NPEPL1 STX18 STX18-AS1 STX19 STX1A
STX3 STXBP1 STYXL1 SUCO SUGCT SUGT1 SUGT1-DT SULF1 SULT2B1 SULT6B1 SUMF2 SUPT4H1 SUPT5H SUPT7L SVIL SVIP SYBU SYCE2 SYMPK SYNGR2 SYNPO SYNRG SYP SYS1 SYS1-DBNDD2
SYT12 SYT7 SYT8 SYTL5 SYVN1 SZT2 TACC1 TACC3 TACO1 TADA3 TAF10 TAF15 TAF1C TAF2 TAF3 TAF6L TAF8 TAF9 TAFA2 TAGLN2 TANGO2 TAOK1 TAOK3 TAPT1 TARDBP
TARS1 TARS2 TATDN3 TAX1BP1 TAX1BP1-AS1 TBC1D16 TBC1D17 TBC1D19 TBC1D2 TBC1D22A TBC1D23 TBC1D31 TBK1 TBL1X TBL1XR1 TBL3 TBP TBPL1 TBX15 TCF12 TCF25 TCF7 TCIRG1 TCP11L2 TEAD1
TEFM TENM3 TENT2 TERF2 TEX15 TEX26-AS2 TFF1 TFRC TGFBI TGIF1 TGILR TGM2 THADA THAP12 THAP5 THOC1 THOC5 THOC6 THUMPD3-AS1 TIGD1 TIGD5 TIMM10 TIMM10B TIMM13 TIMM17B
TIMM50 TIMM8B TIMM9 TIMMDC1 TINAG TINAGL1 TIPIN TIRAP-AS1 TJP1 TJP2 TJP3 TK2 TKFC TLE3 TLE4 TLN1 TLR1 TLR3 TLR6 TM2D1 TM4SF4 TMBIM1 TMC1 TMCC1 TMCC1-DT
TMCO6 TMED2 TMEM105 TMEM127 TMEM129 TMEM135 TMEM140 TMEM150B TMEM168 TMEM169 TMEM179B TMEM184B TMEM198 TMEM198B TMEM205 TMEM208 TMEM219 TMEM222 TMEM242 TMEM248 TMEM259 TMEM260 TMEM35B TMEM41A TMEM44
TMEM62 TMEM63C TMEM70 TMEM79 TMPO-AS1 TMPRSS13 TMPRSS4 TMSB10 TMT1B TMX4 TNFAIP8 TNFRSF10A TNFRSF10B TNK2 TNPO1 TNRC18 TNRC6C TNS1 TNS2 TNS3 TNS4 TOB2 TOGARAM1 TOMM40 TOP1
TOP2A TOP3B TOP6BL TOX4 TP53I3 TPBG TPM1 TPM3 TPRA1 TPT1 TPX2 TRAF3IP2 TRAF3IP2-AS1 TRAF4 TRAJ7 TRAK1 TRAM1 TRAPPC2 TRAPPC2B TRAPPC9 TRBV30 TRD-AS1 TRDMT1 TREX1 TRIB1
TRIB3 TRIM15 TRIM23 TRIM29 TRIM3 TRIM31 TRIM47 TRIM69 TRIP10 TRIP4 TRMT13 TRMT2A TRNAU1AP TRNP1 TRPC4AP TRUB1 TRUB2 TSC22D1 TSC22D2 TSC22D4 TSEN15 TSFM TSKU TSKU-AS1 TSLIG3B
TSPAN10 TSPAN13 TSPAN19 TSPAN4 TSPAN8 TSPOAP1-AS1 TSR3 TST TTC13 TTC33 TTC39A TTC39C TTC5 TTI1 TTI2 TTLL11 TTLL7 TUBB2A TUBB4B TUBB8P1 TUBE1 TUBGCP3 TUBGCP6 TUFM TUT1
TXK TXNIP TXNRD1 TXNRD2 TYMS TYW3 TYW5 U2AF2 UACA UBA1 UBA6 UBA6-DT UBALD1 UBALD2 UBAP1 UBB UBE2A UBE2B UBE2D3 UBE2I UBE2L3 UBE2R2 UBE2W UBL3 UBL4A
UBN2 UBOX5 UBP1 UBQLN1 UBQLN1-AS1 UBQLN4 UBR1 UBR4 UBTF UCHL3 UFD1 UFL1 UFSP2 UGT1A6 UGT2B10 UGT2B11 UGT2B15 UGT2B7 UIMC1 ULK4 UMODL1 UMPS UNC13D UNC5B UNC93B1
UPP1 UQCC1 UQCC3 UQCC6 UQCR10 UQCRC1 UQCRC2 UQCRH UQCRQ UROS USE1 USP12 USP15 USP24 USP3 USP30 USP36 USP42 USP54 USPL1 UTP18 UTP23 UTP3 UTRN UXT
VANGL2 VASP VCF1 VDR VEGFA VEZF1 VGF VIL1 VIM VIRMA VIRMA-DT VKORC1 VLDLR-AS1 VMP1 VOPP1 VPS25 VPS26B VPS29 VPS33A VPS37C VPS45 VPS51 VPS52 VPS72 VRK3
VTA1 VTRNA1-1 VTRNA1-2 VWA3A VWA5A VWA8 VWA8-AS1 WAS WASF1 WASF2 WASHC2A WASHC5 WASL WASL-DT WBP1 WDFY1 WDPCP WDR1 WDR11 WDR11-DT WDR24 WDR36 WDR45 WDR5 WDR62
WDR73 WDR89 WEE2-AS1 WFDC2 WHR1 WRAP53 WSB2 XBP1 XKR9 XNDC1N XPNPEP1 XPNPEP3 XPO1 XRCC1 XTBD1 YAE1 YAP1 YAP1-DT YARS1 YBX3 YDJC YJU2 YJU2B YOD1 YWHAB
YWHAQ YWHAZ YY1AP1 Y_RNA Z93930.2 Z98752.4 Z99572.1 ZBED8L ZBP1 ZBTB20 ZBTB35 ZBTB37 ZBTB38 ZBTB4 ZBTB40 ZBTB45 ZBTB9 ZC3H10 ZC3H12A ZC3H13 ZC3H6 ZCCHC4 ZCWPW1 ZDHHC1 ZDHHC18
ZDHHC2 ZDHHC5 ZDHHC9 ZER1 ZFAND3 ZFAND3-DT ZFAS1 ZFP1 ZFP14 ZFP36L1 ZFP36L2 ZFP91 ZGPAT ZKSCAN1 ZMIZ1 ZMPSTE24 ZMYND8 ZNF106 ZNF148 ZNF155 ZNF165 ZNF2 ZNF205 ZNF207 ZNF212
ZNF213-AS1 ZNF217 ZNF219 ZNF221 ZNF225 ZNF225-AS1 ZNF230 ZNF230-DT ZNF233 ZNF25 ZNF25-DT ZNF268 ZNF277 ZNF280D ZNF282 ZNF292 ZNF30 ZNF300 ZNF34 ZNF341-AS1 ZNF384 ZNF398 ZNF41 ZNF410 ZNF425
ZNF428 ZNF436-AS1 ZNF44 ZNF473 ZNF484 ZNF501 ZNF513 ZNF514 ZNF547 ZNF552 ZNF564 ZNF572 ZNF575 ZNF580 ZNF581 ZNF608 ZNF609 ZNF616 ZNF629 ZNF639 ZNF669 ZNF684 ZNF702P ZNF721 ZNF746
ZNF76 ZNF765 ZNF767P ZNF770 ZNF775 ZNF805 ZNF843 ZNF845 ZNF862 ZNF865 ZNF888 ZNFX1 ZNHIT2 ZNHIT6 ZNRD2 ZSCAN16 ZSCAN16-AS1 ZSCAN9 ZSWIM6
